positive regulation of protein deubiquitination
Mus musculus, Gene Ontology annotations

Any process that activates or increases the frequency, rate or extent of protein deubiquitination.

Identifier: GO:1903003
Synonyms: positive regulation of deubiquitination; positive regulation of protein deubiquitinylation; positive regulation of protein deubiquitylation; up regulation of deubiquitination; up regulation of protein deubiquitination; up regulation of protein deubiquitinylation
Parent terms: is a regulation of protein deubiquitination; is a positive regulation of protein modification by small protein conjugation or removal
Regulates: positively regulates protein deubiquitination
Child terms with annotated genes: positive regulation of protein K63-linked deubiquitination (2)
Aspect: biological process
Evidence codes: IEA electronic annotation; IMP mutant phenotype; ISO sequence orthology; ISS sequence or structural similarity

Genes annotated directly (4):
- Fam170a (family with sequence similarity 170, member A): involved in, IMP PMID:39868537
- Tank (TRAF family member-associated Nf-kappa B activator): involved in, ISS; ISO
- Tnip1 (TNFAIP3 interacting protein 1): involved in, ISS; ISO
- Zc3h12a (zinc finger CCCH type containing 12A): involved in, ISS; IEA; ISO

Further genes annotated to more specific terms (2):
- Nop53 (NOP53 ribosome biogenesis factor)
- Vcp (valosin containing protein)
